# PMC3102668-pone.0019774.s021.xls-LR10 Vs LR9-down Regulation-Pig Gene Symbol

Organism: Homo sapiens
Source: Enrichr library Rummagene signatures
Set type: gene sets mined from supplementary tables of open-access papers
Resource: https://rummagene.com/

Labelled down (30):
TPM2, CXCL2, FOS, ATP5F1A, TFAM, PFKM, ENO3, CACNG1, LAMP1, EGF, ARAF, COL5A1, ACO2, SUCLG1, SOD2, TPI1, LDHB, CA3, JAK1, AMPD1, CXCL3, CAMK2D, PPP1CB, PRKAA2, RPS20,
PGK1, CKMT2, PPP1R3C, CXCL1, CFL2

Study: PMC3102668
